Organism: Homo sapiens
Source: GenCC gene-disease validity submissions

Genes (1):
- COX5A (cytochrome c oxidase subunit 5A): limited (autosomal recessive, Ambry Genetics); limited (unknown, Labcorp Genetics (formerly Invitae)) PMID:28247525

Disease: mitochondrial complex IV deficiency, nuclear type 20
Identifier: MONDO:0033655
